Organism: Homo sapiens
Source: DisGeNET, all sources
Class: Neoplastic Process

Score below 0.1, mostly text-mined (21):
- FGFR1 (fibroblast growth factor receptor 1)
- NRAS (NRAS proto-oncogene, GTPase)
- PDGFRB (platelet derived growth factor receptor beta)
- ZMYM2 (zinc finger MYM-type containing 2)
- ALB (albumin)
- BCL2 (BCL2 apoptosis regulator)
- CD33 (CD33 molecule)
- CR2 (complement C3d receptor 2)
- TLX1 (T cell leukemia homeobox 1)
- ICAM1 (intercellular adhesion molecule 1)
- JAK2 (Janus kinase 2)
- KIT (KIT proto-oncogene, receptor tyrosine kinase)
- MPO (myeloperoxidase)
- NINJ1 (ninjurin 1)
- NOTCH1 (notch receptor 1)
- PDGFRA (platelet derived growth factor receptor alpha)
- PTPN11 (protein tyrosine phosphatase non-receptor type 11)
- TPR (translocated promoter region, nuclear basket protein)
- SEC31A (SEC31 homolog A, COPII component)
- TRAJ61 (T cell receptor alpha joining 61 (non-functional))
- C12orf42 (chromosome 12 open reading frame 42)

Disease: Childhood T Lymphoblastic Lymphoma
UMLS: C1332998
